# venous thrombosis

Organism: Homo sapiens
Source: Harmonizome dataset HPO Gene-Disease Associations
Set type: phenotype
Association: gene-phenotype associations by mapping disease genes to disease phenotypes
Measurement: association by data aggregation

Formation of a blood clot (thrombus) inside a vein, causing the obstruction of blood flow. (Human Phenotype Ontology, HP_0004936)

Genes (54):
NOD2 PROC THPO PIGM HLA-B TP53 IDH2 AKT1 HLA-DPB1 GDF2 DOCK6 PGM1 PRTN3 SH2B3 MEFV TET2 CALR F2 ACVRL1 NOTCH1 THBD F9 IL12RB2 STAT4 F5
PLAT C4A ENG EPOR PTPN22 SERPIND1 KIF11 HBB PDGFRA FGG PROS1 GNAQ EOGT TLR4 IL23R CTLA4 MPL JAK2 SERPINC1 IL10 AGGF1 FGB RBPJ SMAD4 ARHGAP31
CBS PTH1R IDH1 FGA

Link: http://compbio.charite.de/hpoweb/showterm?id=HP:0004936
